Organism: Canis lupus familiaris
Source: Gene Ontology annotations
Aspect: biological process
Evidence codes: IBA biological aspect of ancestor; IEA electronic annotation

Genes annotated directly (1):
- GBA2 (glucosylceramidase beta 2): involved in, IEA

Genes annotated directly: involved in, IBA; IEA (4):
FUCA1, FUCA2, GLA, NAGA

Further genes annotated to more specific terms (1):
GUSB

GO term: glycoside catabolic process
The chemical reactions and pathways resulting in the breakdown of glycosides, compounds in which a glycosyl group is substituted into a hydroxyl, thiol or selenol group in another compound.
Identifier: GO:0016139
Synonyms: glycoside breakdown; glycoside catabolism; glycoside degradation; O-glycoside breakdown; O-glycoside catabolic process; O-glycoside catabolism
Parent terms: is a glycoside metabolic process; is a glycosyl compound catabolic process
Child terms with annotated genes: glucuronoside catabolic process (1)
